Organism: Mus musculus
Source: miEAA, GO Annotations indirect mature

microRNAs (2):
- mmu-miR-297a-5p
- mmu-miR-340-5p

microRNA set: nuclear inner membrane organization (GO:0071765)
